Organism: Rattus norvegicus
Source: Rat Genome Database disease ontology annotations
Evidence codes: ISO sequence orthology

Genes annotated directly (1):
- Mrps25 (mitochondrial ribosomal protein S25): ISO from ClinVar; ISO from OMIM

Disease: combined oxidative phosphorylation deficiency 50
A combined oxidative phosphorylation deficiency that has material basis in homozygous or compound heterozygous mutation in the MRPS25 gene on chromosome 3p25.1.
Identifier: DOID:0112111
Synonyms: COXPD50
Parent terms: is a autosomal recessive disease; is a combined oxidative phosphorylation deficiency
